microRNA set: USP36
Species: Homo sapiens
Database: miEAA, miRTarBase mature

microRNAs (24):
hsa-miR-101-3p hsa-miR-101-5p hsa-miR-151a-3p hsa-miR-3154 hsa-miR-329-5p hsa-miR-342-5p hsa-miR-3681-5p hsa-miR-4434 hsa-miR-4499 hsa-miR-4516 hsa-miR-4531 hsa-miR-5703 hsa-miR-582-5p hsa-miR-6077 hsa-miR-6080 hsa-miR-6124 hsa-miR-615-3p hsa-miR-6770-5p hsa-miR-6840-3p hsa-miR-6849-5p hsa-miR-7515 hsa-miR-873-3p hsa-miR-9500 hsa-miR-98-5p
